GO term: positive regulation of cell cycle G2/M phase transition
Species: Candida dubliniensis CD36
Database: Gene Ontology annotations
Description: Any signaling pathway that activates or increases the activity of a cell cycle cyclin-dependent protein kinase to modulate the switch from G2 phase to M phase of the cell cycle.
Identifier: GO:1902751
Synonyms: up regulation of cell cycle G2/M phase transition; up-regulation of cell cycle G2/M phase transition; upregulation of cell cycle G2/M phase transition
Parent terms: is a positive regulation of cell cycle phase transition; is a regulation of cell cycle G2/M phase transition
Regulates: positively regulates cell cycle G2/M phase transition
Child terms with annotated genes: positive regulation of G2/M transition of mitotic cell cycle (11)
Aspect: biological process
Evidence codes: IEA electronic annotation

Genes annotated directly (1):
- MIH1 (putative tyrosine protein phosphatase): acts upstream of or within, IEA

Further genes annotated to more specific terms (11):
HOG1 DBF2 RIM15 GIN4 CLB4 CDC5 CD36_73140 CLB2 IPL1 KIN3 CD36_11630
